Organism: Homo sapiens
Source: Harmonizome dataset GeneSigDB Published Gene Signatures
Set type: PubMedID
Association: gene-PubMedID associations by PubMedID of publication reporting gene signature
Measurement: association by data aggregation

Genes (18):
- AP2B1 (adaptor related protein complex 2 subunit beta 1)
- BDKRB2 (bradykinin receptor B2)
- C1QB (complement C1q B chain)
- CBLB (Cbl proto-oncogene B)
- CCL7 (C-C motif chemokine ligand 7)
- CD40 (CD40 molecule)
- CELA2A (chymotrypsin like elastase 2A)
- CHGA (chromogranin A)
- COL11A2 (collagen type XI alpha 2 chain)
- CRMP1 (collapsin response mediator protein 1)
- EDNRA (endothelin receptor type A)
- F11 (coagulation factor XI)
- PSG6 (pregnancy specific beta-1-glycoprotein 6)
- SLC22A4 (solute carrier family 22 member 4)
- TNFSF13B (TNF superfamily member 13b)
- TSPAN7 (tetraspanin 7)
- WNK2 (WNK lysine deficient protein kinase 2)
- XRCC1 (X-ray repair cross complementing 1)

Gene list: 18199535-SuppTable2
Study: PMID:18199535
Link: http://genesigdb.org/genesigdb/signaturedetail.jsp?signatureId=18199535-SuppTable2
